Disease: mycosis fungoides
Species: Danio rerio
Database: Alliance of Genome Resources disease annotations
Description: A chronic, malignant T-cell lymphoma of the skin. In the late stages, the LYMPH NODES and viscera are affected.
Identifier: DOID:8691
Synonyms: MF; mycosis fungoides lymphoma
Parent terms: is a primary cutaneous T-cell non-Hodgkin lymphoma
Evidence codes: IEA electronic annotation

Associated genes (9):
- clu (clusterin): marker via orthology, IEA based on CLU (Hsa)
- mhc2dab (major histocompatibility complex class II DAB gene): implicated via orthology, IEA based on HLA-DQB1 (Hsa)
- sod2 (superoxide dismutase 2, mitochondrial): marker via orthology, IEA based on SOD2 (Hsa)
- mhc2dcb (major histocompatibility complex class II DCB gene): implicated via orthology, IEA based on HLA-DQB1 (Hsa)
- hif1ab (hypoxia inducible factor 1 subunit alpha b): marker via orthology, IEA based on HIF1A (Hsa)
- mhc2d8.45b1 (major histocompatibility complex class II d8.45b1): implicated via orthology, IEA based on HLA-DQB1 (Hsa)
- hif1aa (hypoxia inducible factor 1 subunit alpha a): marker via orthology, IEA based on HIF1A (Hsa)
- mhc2dbb (major histocompatibility complex class II DBB gene): implicated via orthology, IEA based on HLA-DQB1 (Hsa)
- mhc2dgb (major histocompatibility complex class II DGB gene): implicated via orthology, IEA based on HLA-DQB1 (Hsa)
